PMC4791758-13046 2016 317 MOESM3 ESM.xlsx-Up Secreted Human Atlas-Symbol
Homo sapiens, Enrichr library Rummagene signatures

Study: PMC4791758
Set type: gene sets mined from supplementary tables of open-access papers
Resource: https://rummagene.com/

Labelled up (240):
COL5A1 C1QTNF3 CXCL1 THBS2 MUC20 MFAP5 OLFML2B CEACAM5 DIO2 SPARC CTSB LIF WNT2 PFKP ISM1 SPP1 APOC1 MICB MPZL1 GOLM1 LAMA3 SLCO3A1 TGFB2 VNN1 ANTXR1
EDIL3 FXYD5 ADAMTS12 CP POGLUT2 CXCL5 LYZ ITGB1 IL1RAP PROM1 RCN3 CCL3L1 CFB NMU AGR3 CD86 MUC5B GPC6 ACVR1 ADAM28 LACTB PON2 COL5A2 CHST11 PMEPA1
ABCG1 LAMA4 IL1R2 APOL1 MELTF TIMP1 AGR2 ICAM1 PSG9 CEACAM7 AK4P3 COL1A2 MET INHBA SDC1 MR1 TYROBP FXYD3 TNFAIP6 FAP CXCL10 ITGBL1 CEACAM21 SERPINA1 MMP7
CTHRC1 OSMR SULF2 CD55 PFN1 CTSS NCEH1 SEMA3C NBL1 ERO1A COL12A1 CXCL14 NT5E REG4 VSIG1 CXCL6 IFI30 GALNT10 CTSC CEACAM6 PLA2G7 SLC39A10 CD300A APOL2 TGFB1
CCNB1 CALU CCL18 LGALS3BP ROBO1 GABRP ID1 MEGF6 TGFBR1 ADAM9 GPNMB ZG16B THY1 WNT5A BGN TFPI LCN2 KCNN4 CKLF MATN3 B4GALT5 SERPINH1 PTGS2 SERPINB2 NTM
NFE2L3 COL16A1 MAP4K4 MGLL ADAM10 EHF COL1A1 CTSA TGFBI LAMB3 LY6E MICOS10-NBL1 MSLN ECM1 PXDN MUC4 PSG6 SRPX2 CTSK SULF1 CYP3A5 MMP1 CCL20 SFTA2 MMP11
TFF1 PSG1 POSTN CEACAM1 PCSK5 CDH11 WFDC2 DHRS9 FNDC1 HPSE CXCL3 CD300LF PSG7 ANTXR2 FN1 LOXL2 APLP2 HEPH COL8A1 KLK10 CCN4 COL3A1 MDK PSG4 CCL3L3
NRP2 SPON2 MMP9 GREM1 AK4 MMP14 DKK1 EFNA1 TAFA5 C1GALT1 LAMC2 LOXL1 EPHA4 TRIO PLAUR TREM1 RCN1 SLPI ITGB6 CDH3 ADGRG6 IGFBP5 ADGRF1 ADAM12 ADAMTS2
LOX DMBT1 SPOCK1 COL11A1 PLAT DKK3 CCL3 COMP MFGE8 PLAU LDLR PSG3 ITGB2 CTSE HS3ST1 OLFM4 COL10A1 FAT1 AEBP1 ISLR COL8A2 COL4A1 TAGLN2 APOE MICA
EPYC PTPRC CXCL2 IGFBP3 MFAP2 PSG8 IL1RN VCAN FBN1 F5 ITGA3 TRNP1 ITGA2 MMP28 TNFRSF11B
